GBF1 (Homo sapiens): relations recorded in MSigDB transcription factor motif sets

GBF1 has its expression controlled by ATF6; BPTF; ELF2; ESRRA; HNF1A; HNF4A; HOXA9; LEF1; MEIS1; MIF; NR2F2; PITX2; PPARA; RFX1; SP1; YY1.